Organism: Homo sapiens
Source: Harmonizome dataset COMPARTMENTS Text-mining Protein Localization Evidence Scores
Set type: cellular component
Association: protein-cellular component associations from automated text-mining of biomedical literature
Measurement: association by text-mining

Genes (42):
- FBLL1 (fibrillarin like rRNA 2'-O-methyltransferase 1)
- NUCLEOLIN (nucleolin multifunctional protein)
- WDR43 (WD repeat domain 43)
- UTP15 (UTP15 small subunit processome component)
- UBTF (upstream binding transcription factor)
- UTP4 (UTP4 small subunit processome component)
- NOL10 (nucleolar protein 10)
- DCAF13 (DDB1 and CUL4 associated factor 13)
- NSUN5 (NOP2/Sun RNA methyltransferase 5)
- WNT10A (Wnt family member 10A)
- TOP1 (DNA topoisomerase I)
- DNTT (DNA nucleotidylexotransferase)
- POLR1G (RNA polymerase I subunit G)
- TBL3 (transducin beta like 3)
- NPB (neuropeptide B)
- WDR46 (WD repeat domain 46)
- UTP18 (UTP18 small subunit processome component)
- COIL (coilin)
- NPM1 (nucleophosmin 1)
- SRSF2 (serine and arginine rich splicing factor 2)
- NOP2 (NOP2 nucleolar protein)
- STAP2 (signal transducing adaptor family member 2)
- RHOA (ras homolog family member A)
- POLI (DNA polymerase iota)
- DNASE1 (deoxyribonuclease 1)
- RNASE1 (ribonuclease A family member 1, pancreatic)
- JMJD6 (jumonji domain containing 6, arginine demethylase and lysine hydroxylase)
- PPIB (peptidylprolyl isomerase B)
- TOP2B (DNA topoisomerase II beta)
- CBS (cystathionine beta-synthase)
- MDK (midkine)
- DHX9 (DExH-box helicase 9)
- CFD (complement factor D)
- SUMO3 (small ubiquitin like modifier 3)
- SUMO2 (small ubiquitin like modifier 2)
- ERCC1 (ERCC excision repair 1, endonuclease non-catalytic subunit)
- PTBP1 (polypyrimidine tract binding protein 1)
- TOP3A (DNA topoisomerase III alpha)
- ITGA2 (integrin subunit alpha 2)
- AP1M2 (adaptor related protein complex 1 subunit mu 2)
- AP2M1 (adaptor related protein complex 2 subunit mu 1)
- MMUT (methylmalonyl-CoA mutase)

Gene set: fibrillar center
A structure found most metazoan nucleoli, but not usually found in lower eukaryotes; surrounded by the dense fibrillar component; the zone of transcription from multiple copies of the pre-rRNA genes is in the border region between these two structures. (Gene Ontology, GO_0001650)
